Bamforth-Lazarus syndrome
Saccharomyces cerevisiae S288C, Alliance of Genome Resources disease annotations

A hypothyroidism that is characterized by thyroid dysgenesis, cleft palate, spiky hair and bifid epiglottis, has material basis in homozygous mutation in the FKHL15 gene on chromosome 9q22.

Identifier: DOID:0050655
Synonyms: athyroidal hypothyroidism with spiky hair and cleft palate; Bamforth syndrome; BAMLAZ; Hypothyroidism cleft palate; hypothyroidism, thyroidal or athyroidal, with spiky hair and cleft palate; thyroidal hypothyroidism with spiky hair and cleft palate
Parent terms: is a hypothyroidism; is a hair disease; is a cleft palate; is a Multiple Abnormalities
Evidence codes: IEA electronic annotation

Associated genes (1):
- FKH1 (forkhead family transcription factor FKH1): implicated via orthology, IEA based on FOXE1 (Hsa), Foxe1 (Mmu)
